20-hydroxy-leukotriene B4 omega oxidase activity (GO:0097258)
Homo sapiens, miEAA, GO Annotations indirect mature

microRNAs (17):
hsa-miR-5189-5p, hsa-miR-766-3p, hsa-miR-4252, hsa-miR-4793-3p, hsa-miR-612, hsa-miR-1285-3p, hsa-miR-196a-3p, hsa-miR-5694, hsa-miR-6720-5p, hsa-miR-6860, hsa-miR-6849-3p, hsa-miR-939-3p, hsa-miR-661, hsa-miR-508-5p, hsa-miR-3187-5p, hsa-miR-6512-3p, hsa-miR-7703
